Organism: Gallus gallus
Source: miRDB v6.0
Method: targets predicted by MirTarget, scored from 50 to 100; a score above 80 is most likely real

Predicted targets, score 80 to 90 (29):
OXCT1 EMC3 ITK CCNT2 DDX6 AIG1 PRMT2IP GABARAPL2 CNOT6 GPR155 ZNF367 NF2L SORD EXOC3 ANXA5 HHIP NTRK2 CEP43 TOX3 ZMAT3 SURF1 LUC7L3 LMNAL PRKCE SLC6A12
RHPN1 MMGT1 TTC39B GAPVD1

Predicted targets, score 90 to 100 (5):
HMGB2, ITGB1, PELI3, RSU1, SIK2

Transcript models since retired from RefSeq, score 80 or more (20):
XM_004935549, XM_015281260, XM_015285374, XM_015285375, XM_015285376, XM_015285378, XM_015285379, XM_015285380, XM_015285381, XM_015285382, XM_015285383, XM_015286905, XM_015289598, XM_015295412, XM_015295414, XM_015295415, XM_015296024, XM_015296026, XM_015300487, XM_420401

microRNA: gga-miR-7476-5p
